competitive fitness: decreased (part 2 of 27)
Saccharomyces cerevisiae S288C, Saccharomyces Genome Database phenotype annotations

The ability of a mutant strain to grow or survive under conditions of direct competition with wild type or other mutants.

Child terms with annotated genes: competitive fitness: decreased (ethanol) (1102); competitive fitness: decreased (nystatin) (126); competitive fitness: decreased (sodium chloride) (94); competitive fitness: decreased (galactose) (20); competitive fitness: decreased (glucitol) (15)

Genes whose perturbation gives this phenotype, continued:
- APS3: null, systematic mutation set, alkaline conditions (pH 8) PMID:12140549; null, systematic mutation set, synthetic complete medium (SC) PMID:12140549; null, systematic mutation set, synthetic medium (minimal +his/leu/ura medium) PMID:12140549; 7 more
- APT1: null, systematic mutation set, synthetic medium (minimal +his/leu/ura medium) PMID:12140549; null, systematic mutation set, synthetic medium (synthetic complete - lys medium) PMID:12140549; null, competitive growth, minimal medium, Relative fitness score: 0.945 PMID:18622397; 3 more
- APT2: null, competitive growth, minimal medium, Relative fitness score: 0.973 PMID:18622397; null, homozygous diploid, competitive growth, glycerol medium (YPG) PMID:23103169
- AQR1: null, competitive growth, minimal medium, Relative fitness score: 0.983 PMID:18622397
- AQY2: null, competitive growth, minimal medium, Relative fitness score: 0.959 PMID:18622397
- AQY3: null, competitive growth, minimal medium, Relative fitness score: 0.876 PMID:18622397
- ARA1: null, competitive growth, minimal medium, Relative fitness score: 0.998 PMID:18622397
- ARA2: null, competitive growth, minimal medium, Relative fitness score: 0.993 PMID:18622397
- ARB1: reduction of function, competitive growth, minimal medium, Relative fitness score: 0.942 PMID:18622397; null, homozygous diploid, competitive growth, glycerol medium (YPG) PMID:23103169; null, homozygous diploid, competitive growth, rich medium (YPD) w/6% ethanol (ETH) PMID:23103169; 1 more
- ARC1: null, homozygous diploid, competitive growth, YPD, Relative fitness score: 0.866 PMID:15716499; null, competitive growth, minimal medium, Relative fitness score: 0.747 PMID:18622397; null, homozygous diploid, competitive growth, YPD PMID:23103169; 4 more
- ARC15: reduction of function, competitive growth, minimal medium, Relative fitness score: 0.948 PMID:18622397
- ARC18: null, homozygous diploid, competitive growth, YPD, Relative fitness score: 0.787 PMID:15716499; null, competitive growth, minimal medium, Relative fitness score: 0.837 PMID:18622397; null, homozygous diploid, competitive growth, YPD PMID:23103169; 3 more
- ARC35: reduction of function, competitive growth, minimal medium, Relative fitness score: 0.960 PMID:18622397
- ARC40: reduction of function, competitive growth, minimal medium, Relative fitness score: 0.986 PMID:18622397
- ARD1: null, systematic mutation set, alkaline conditions (pH 8) PMID:12140549; null, homozygous diploid, competitive growth, YPD, Relative fitness score: 0.867 PMID:15716499; null, homozygous diploid, competitive growth, YPD (16 h) PMID:16738548; 5 more
- ARE1: null, systematic mutation set, synthetic medium (synthetic complete - thr medium) PMID:12140549; null, competitive growth, minimal medium, Relative fitness score: 0.932 PMID:18622397
- ARE2: null, systematic mutation set, synthetic complete medium (SC) PMID:12140549; null, systematic mutation set, synthetic medium (synthetic complete - thr medium) PMID:12140549; null, competitive growth, minimal medium, Relative fitness score: 0.958 PMID:18622397; 2 more
- ARF1: null, homozygous diploid, competitive growth, YPD, Relative fitness score: 0.872 PMID:15716499; null, homozygous diploid, competitive growth, YPD (16 h) PMID:16738548; null, competitive growth, minimal medium, Relative fitness score: 0.957 PMID:18622397; 5 more
- ARF2: null, competitive growth, minimal medium, Relative fitness score: 0.994 PMID:18622397
- ARF3: null, competitive growth, minimal medium, Relative fitness score: 0.996 PMID:18622397
- ARG1: null, systematic mutation set, synthetic medium (minimal +his/leu/ura medium) PMID:12140549; null, homozygous diploid, competitive growth, synthetic complete medium (SC) PMID:23103169
- ARG2 (acetyl-CoA:L-glutamate N-acetyltransferase): null, systematic mutation set, synthetic medium (minimal +his/leu/ura medium) PMID:12140549
- ARG3: null, systematic mutation set, synthetic medium (minimal +his/leu/ura medium) PMID:12140549
- ARG4 (argininosuccinate lyase ARG4): null, systematic mutation set, synthetic medium (minimal +his/leu/ura medium) PMID:12140549
- ARG56 (bifunctional acetylglutamate kinase/N-acetyl-gamma-glutamyl-phosphate reductase): null, systematic mutation set, synthetic medium (minimal +his/leu/ura medium) PMID:12140549
- ARG7: null, systematic mutation set, synthetic medium (minimal +his/leu/ura medium) PMID:12140549
- ARG80 (Arg80p): null, competitive growth, minimal medium, Relative fitness score: 0.999 PMID:18622397
- ARG81: null, homozygous diploid, competitive growth, glycerol medium (YPG) PMID:23103169; null, homozygous diploid, competitive growth, rich medium (YPD) w/6% ethanol (ETH) PMID:23103169
- ARG82: null, homozygous diploid, competitive growth, YPD PMID:23103169; null, homozygous diploid, competitive growth, glycerol medium (YPG) PMID:23103169; null, homozygous diploid, competitive growth, rich medium (YPD) w/6% ethanol (ETH) PMID:23103169; 2 more
- ARH1: reduction of function, competitive growth, minimal medium, Relative fitness score: 0.995 PMID:18622397
- ARL1: null, systematic mutation set, alkaline conditions (pH 8) PMID:12140549; null, competitive growth, minimal medium, Relative fitness score: 0.952 PMID:18622397; null, homozygous diploid, competitive growth, glycerol medium (YPG) PMID:23103169; 3 more
- ARL3: null, systematic mutation set, alkaline conditions (pH 8) PMID:12140549; null, competitive growth, minimal medium, Relative fitness score: 0.89 PMID:18622397; null, homozygous diploid, competitive growth, glycerol medium (YPG) PMID:23103169; 3 more
- ARN1: null, competitive growth, minimal medium, Relative fitness score: 0.936 PMID:18622397; null, homozygous diploid, competitive growth, synthetic oak exudate medium (OAK) PMID:23103169
- ARN2: null, competitive growth, minimal medium, Relative fitness score: 0.997 PMID:18622397
- ARO1: null, competitive growth, minimal medium, Relative fitness score: 0.988 PMID:18622397
- ARO10: null, homozygous diploid, competitive growth, glycerol medium (YPG) PMID:23103169
- ARO2: null, systematic mutation set, alkaline conditions (pH 8) PMID:12140549; null, systematic mutation set, synthetic medium (minimal +his/leu/ura medium) PMID:12140549; null, systematic mutation set, synthetic medium (synthetic complete - trp medium) PMID:12140549; 7 more
- ARO3 (3-deoxy-7-phosphoheptulonate synthase ARO3): null, systematic mutation set, synthetic medium (synthetic complete - trp medium) PMID:12140549; null, competitive growth, minimal medium, Relative fitness score: 0.999 PMID:18622397; null, homozygous diploid, competitive growth, rich medium (YPD) w/6% ethanol (ETH) PMID:23103169
- ARO4 (3-deoxy-7-phosphoheptulonate synthase ARO4): null, homozygous diploid, competitive growth, YPD PMID:23103169; null, homozygous diploid, competitive growth, rich medium (YPD) w/6% ethanol (ETH) PMID:23103169; null, homozygous diploid, competitive growth, synthetic complete medium (SC) PMID:23103169; 1 more
- ARO7: null, systematic mutation set, alkaline conditions (pH 8) PMID:12140549; null, systematic mutation set, synthetic complete medium (SC) PMID:12140549; null, systematic mutation set, synthetic medium (minimal +his/leu/ura medium) PMID:12140549; 1 more
- ARO8: null, competitive growth, minimal medium, Relative fitness score: 0.881 PMID:18622397; null, homozygous diploid, competitive growth, synthetic complete medium (SC) PMID:23103169
- ARO80: null, competitive growth, minimal medium, Relative fitness score: 0.999 PMID:18622397
- ARP1: null, systematic mutation set, alkaline conditions (pH 8) PMID:12140549; null, competitive growth, minimal medium, Relative fitness score: 0.953 PMID:18622397; null, homozygous diploid, competitive growth, YPD PMID:23103169; 4 more
- ARP2 (actin-related protein 2): reduction of function, competitive growth, minimal medium, Relative fitness score: 0.941 PMID:18622397
- ARP3: reduction of function, competitive growth, minimal medium, Relative fitness score: 0.960 PMID:18622397
- ARP4 (Arp4p): reduction of function, competitive growth, minimal medium, Relative fitness score: 0.910 PMID:18622397
- ARP5: null, homozygous diploid, competitive growth, YPD, Relative fitness score: 0.792 PMID:15716499; null, homozygous diploid, competitive growth, YPD PMID:23103169; null, homozygous diploid, competitive growth, glycerol medium (YPG) PMID:23103169; 3 more
- ARP6: null, systematic mutation set, alkaline conditions (pH 8) PMID:12140549; null, homozygous diploid, competitive growth, YPD, Relative fitness score: 0.953 PMID:15716499; null, competitive growth, minimal medium, Relative fitness score: 0.886 PMID:18622397; 2 more
- ARP7: null, heterozygous diploid, competitive growth, YPD, Relative fitness score: 0.964 PMID:15716499; reduction of function, competitive growth, minimal medium, Relative fitness score: 0.959 PMID:18622397
- ARP8: null, homozygous diploid, competitive growth, YPD, Relative fitness score: 0.852 PMID:15716499; null, homozygous diploid, competitive growth, YPD (16 h) PMID:16738548; null, competitive growth, minimal medium, Relative fitness score: 0.761 PMID:18622397; 5 more
- ARR1: null, competitive growth, minimal medium, Relative fitness score: 0.999 PMID:18622397
- ARR3 (Arr3p): null, competitive growth, minimal medium, Relative fitness score: 0.999 PMID:18622397
- ART10: null, competitive growth, minimal medium, Relative fitness score: 0.947 PMID:18622397
- ART5: null, competitive growth, minimal medium, Relative fitness score: 0.983 PMID:18622397
- ARV1: null, homozygous diploid, competitive growth, YPD, Relative fitness score: 0.903 PMID:15716499; null, homozygous diploid, competitive growth, YPD PMID:23103169; null, homozygous diploid, competitive growth, glycerol medium (YPG) PMID:23103169; 3 more
- ARX1: null, homozygous diploid, competitive growth, YPD, Relative fitness score: 0.881 PMID:15716499; null, homozygous diploid, competitive growth, YPD (16 h) PMID:16738548; null, competitive growth, minimal medium, Relative fitness score: 0.902 PMID:18622397; 3 more
- ASA1: reduction of function, competitive growth, minimal medium, Relative fitness score: 0.986 PMID:18622397
- ASC1: null, homozygous diploid, competitive growth, YPD, Relative fitness score: 0.794 PMID:15716499; null, homozygous diploid, competitive growth, YPD (16 h) PMID:16738548; null, competitive growth, minimal medium, Relative fitness score: 0.741 PMID:18622397; 5 more
- ASE1: null, competitive growth, minimal medium, Relative fitness score: 0.986 PMID:18622397; overexpression, competitive growth, decreased abundance within the barFLEX overexpression collection arrayed after 20 generations of poo PMID:23050238; null, homozygous diploid, competitive growth, rich medium (YPD) w/6% ethanol (ETH) PMID:23103169
- ASF1: null, homozygous diploid, competitive growth, YPD, Relative fitness score: 0.87 PMID:15716499; null, competitive growth, minimal medium, Relative fitness score: 0.662 PMID:18622397; null, homozygous diploid, competitive growth, YPD PMID:23103169; 4 more
- ASF2: null, competitive growth, minimal medium, Relative fitness score: 0.999 PMID:18622397
- ASG1: null, systematic mutation set, synthetic complete medium (SC) PMID:12140549
- ASH1 (DNA-binding transcription repressor ASH1): null, homozygous diploid, competitive growth, rich medium (YPD) w/6% ethanol (ETH) PMID:23103169
- ASI1: null, competitive growth, minimal medium, Relative fitness score: 0.995 PMID:18622397; overexpression, competitive growth, decreased abundance within the barFLEX overexpression collection arrayed after 20 generations of poo PMID:23050238
- ASI2: null, competitive growth, minimal medium, Relative fitness score: 0.986 PMID:18622397
- ASK1: reduction of function, competitive growth, minimal medium, Relative fitness score: 0.996 PMID:18622397
- ASK10: null, competitive growth, minimal medium, Relative fitness score: 0.984 PMID:18622397; null, homozygous diploid, competitive growth, synthetic complete medium (SC) PMID:23103169
- ASM4: null, competitive growth, minimal medium, Relative fitness score: 0.998 PMID:18622397
- ASN1: null, competitive growth, minimal medium, Relative fitness score: 0.981 PMID:18622397
- ASN2: null, competitive growth, minimal medium, Relative fitness score: 0.997 PMID:18622397
- ASP1 (asparaginase ASP1): null, competitive growth, minimal medium, Relative fitness score: 0.985 PMID:18622397
- ASR1: null, competitive growth, minimal medium, Relative fitness score: 0.996 PMID:18622397
- AST1: null, competitive growth, minimal medium, Relative fitness score: 0.947 PMID:18622397
- ATC1: null, heterozygous diploid, competitive growth, YPD, Relative fitness score: 0.976 PMID:15716499; null, homozygous diploid, competitive growth, YPD, Relative fitness score: 0.956 PMID:15716499; null, competitive growth, minimal medium, Relative fitness score: 0.923 PMID:18622397; 1 more
- ATF1: null, homozygous diploid, competitive growth, YPD PMID:23103169; null, homozygous diploid, competitive growth, glycerol medium (YPG) PMID:23103169; null, homozygous diploid, competitive growth, rich medium (YPD) w/6% ethanol (ETH) PMID:23103169; 1 more
- ATF2: null, competitive growth, minimal medium, Relative fitness score: 0.999 PMID:18622397
- ATG10 (E2-like conjugating enzyme): null, competitive growth, minimal medium, Relative fitness score: 0.996 PMID:18622397; null, homozygous diploid, competitive growth, synthetic complete medium (SC) PMID:23103169; null, homozygous diploid, competitive growth, synthetic oak exudate medium (OAK) PMID:23103169
- ATG11: null, homozygous diploid, competitive growth, YPD PMID:23103169; null, homozygous diploid, competitive growth, synthetic complete medium (SC) PMID:23103169
- ATG12: null, homozygous diploid, competitive growth, synthetic complete medium (SC) PMID:23103169
- ATG13: null, competitive growth, minimal medium, Relative fitness score: 0.992 PMID:18622397
- ATG14: null, competitive growth, minimal medium, Relative fitness score: 0.997 PMID:18622397; null, homozygous diploid, competitive growth, glycerol medium (YPG) PMID:23103169; null, homozygous diploid, competitive growth, rich medium (YPD) w/6% ethanol (ETH) PMID:23103169; 1 more
- ATG15: null, competitive growth, minimal medium, Relative fitness score: 0.997 PMID:18622397; null, homozygous diploid, competitive growth, glycerol medium (YPG) PMID:23103169; null, homozygous diploid, competitive growth, rich medium (YPD) w/6% ethanol (ETH) PMID:23103169; 2 more
- ATG16: null, competitive growth, minimal medium, Relative fitness score: 0.997 PMID:18622397
- ATG17: null, homozygous diploid, competitive growth, YPD, Relative fitness score: 0.844 PMID:15716499; null, competitive growth, minimal medium, Relative fitness score: 0.994 PMID:18622397; null, homozygous diploid, competitive growth, YPD PMID:23103169; 4 more
- ATG18: null, competitive growth, minimal medium, Relative fitness score: 0.933 PMID:18622397; null, homozygous diploid, competitive growth, rich medium (YPD) w/6% ethanol (ETH) PMID:23103169; null, homozygous diploid, competitive growth, synthetic oak exudate medium (OAK) PMID:23103169
- ATG2: null, competitive growth, minimal medium, Relative fitness score: 0.958 PMID:18622397; null, homozygous diploid, competitive growth, glycerol medium (YPG) PMID:23103169; null, homozygous diploid, competitive growth, synthetic oak exudate medium (OAK) PMID:23103169
- ATG21: null, competitive growth, minimal medium, Relative fitness score: 0.966 PMID:18622397; null, homozygous diploid, competitive growth, YPD PMID:23103169; null, homozygous diploid, competitive growth, glycerol medium (YPG) PMID:23103169; 3 more
- ATG22: null, competitive growth, minimal medium, Relative fitness score: 0.949 PMID:18622397; null, homozygous diploid, competitive growth, rich medium (YPD) w/6% ethanol (ETH) PMID:23103169; null, homozygous diploid, competitive growth, synthetic complete medium (SC) PMID:23103169; 1 more
- ATG23: null, competitive growth, minimal medium, Relative fitness score: 0.986 PMID:18622397
- ATG27: null, homozygous diploid, competitive growth, synthetic complete medium (SC) PMID:23103169; null, homozygous diploid, competitive growth, synthetic oak exudate medium (OAK) PMID:23103169; null, homozygous diploid, competitive growth, conditions that mimic Phase II of a batch fermentation (equi PMID:24040173
- ATG3: null, systematic mutation set, alkaline conditions (pH 8) PMID:12140549; null, competitive growth, minimal medium, Relative fitness score: 0.994 PMID:18622397; null, homozygous diploid, competitive growth, glycerol medium (YPG) PMID:23103169; 2 more
- ATG36: null, competitive growth, minimal medium, Relative fitness score: 0.93 PMID:18622397
- ATG39 (Atg39p): null, homozygous diploid, competitive growth, conditions that mimic Phase II of a batch fermentation (equi PMID:24040173
- ATG4: null, competitive growth, minimal medium, Relative fitness score: 0.983 PMID:18622397
- ATG40: null, homozygous diploid, competitive growth, glycerol medium (YPG) PMID:23103169; null, homozygous diploid, competitive growth, rich medium (YPD) w/6% ethanol (ETH) PMID:23103169; null, homozygous diploid, competitive growth, conditions that mimic Phase II of a batch fermentation (equi PMID:24040173
- ATG41: null, homozygous diploid, competitive growth, synthetic oak exudate medium (OAK) PMID:23103169
- ATG42: null, competitive growth, minimal medium, Relative fitness score: 0.998 PMID:18622397
- ATG45: null, competitive growth, minimal medium, Relative fitness score: 0.996 PMID:18622397; null, homozygous diploid, competitive growth, conditions that mimic Phase II of a batch fermentation (equi PMID:24040173
- ATG5: null, competitive growth, minimal medium, Relative fitness score: 0.997 PMID:18622397
- ATG7: null, homozygous diploid, competitive growth, glycerol medium (YPG) PMID:23103169
- ATG8 (ubiquitin-like protein ATG8): null, competitive growth, minimal medium, Relative fitness score: 0.984 PMID:18622397; null, homozygous diploid, competitive growth, glycerol medium (YPG) PMID:23103169; null, homozygous diploid, competitive growth, synthetic complete medium (SC) PMID:23103169; 2 more
- ATG9: null, homozygous diploid, competitive growth, synthetic oak exudate medium (OAK) PMID:23103169; null, homozygous diploid, competitive growth, conditions that mimic Phase II of a batch fermentation (equi PMID:24040173
- ATH1: null, competitive growth, minimal medium, Relative fitness score: 0.997 PMID:18622397; overexpression, competitive growth, decreased abundance within the barFLEX overexpression collection arrayed after 20 generations of poo PMID:23050238
- ATO2: null, competitive growth, minimal medium, Relative fitness score: 0.961 PMID:18622397
- ATO3 (putative ammonium permease ATO3): null, systematic mutation set, synthetic complete medium (SC) PMID:12140549
- ATP1: null, homozygous diploid, competitive growth, YPD, Relative fitness score: 0.928 PMID:15716499; null, homozygous diploid, competitive growth, YPD PMID:23103169; null, homozygous diploid, competitive growth, glycerol medium (YPG) PMID:23103169; 2 more
- ATP10: null, homozygous diploid, competitive growth, YPD (16 h) PMID:16738548; null, competitive growth, minimal medium, Relative fitness score: 0.979 PMID:18622397; null, homozygous diploid, competitive growth, YPD PMID:23103169; 2 more
- ATP11: null, homozygous diploid, competitive growth, YPD, Relative fitness score: 0.897 PMID:15716499; null, homozygous diploid, competitive growth, YPD (16 h) PMID:16738548; null, competitive growth, minimal medium, Relative fitness score: 0.719 PMID:18622397; 4 more
- ATP12: null, homozygous diploid, competitive growth, YPD, Relative fitness score: 0.912 PMID:15716499; null, homozygous diploid, competitive growth, YPD PMID:23103169; null, homozygous diploid, competitive growth, glycerol medium (YPG) PMID:23103169; 2 more
- ATP14: null, homozygous diploid, competitive growth, YPD, Relative fitness score: 0.814 PMID:15716499; null, homozygous diploid, competitive growth, YPD PMID:23103169; null, homozygous diploid, competitive growth, glycerol medium (YPG) PMID:23103169; 3 more
- ATP15: null, homozygous diploid, competitive growth, YPD, Relative fitness score: 0.796 PMID:15716499; null, homozygous diploid, competitive growth, YPD PMID:23103169; null, homozygous diploid, competitive growth, glycerol medium (YPG) PMID:23103169; 3 more
- ATP16: reduction of function, competitive growth, minimal medium, Relative fitness score: 0.998 PMID:18622397
- ATP17: null, homozygous diploid, competitive growth, YPD, Relative fitness score: 0.859 PMID:15716499; null, homozygous diploid, competitive growth, YPD (16 h) PMID:16738548; null, homozygous diploid, competitive growth, YPD PMID:23103169; 4 more
- ATP18: null, homozygous diploid, competitive growth, YPD (16 h) PMID:16738548; null, competitive growth, minimal medium, Relative fitness score: 0.966 PMID:18622397; null, homozygous diploid, competitive growth, glycerol medium (YPG) PMID:23103169; 1 more
- ATP2: null, homozygous diploid, competitive growth, YPD, Relative fitness score: 0.899 PMID:15716499; null, homozygous diploid, competitive growth, YPD (16 h) PMID:16738548; null, homozygous diploid, competitive growth, YPD PMID:23103169; 3 more
- ATP20: null, competitive growth, minimal medium, Relative fitness score: 0.891 PMID:18622397; null, homozygous diploid, competitive growth, glycerol medium (YPG) PMID:23103169; null, homozygous diploid, competitive growth, rich medium (YPD) w/6% ethanol (ETH) PMID:23103169; 1 more
- ATP22 (Atp22p): null, homozygous diploid, competitive growth, YPD, Relative fitness score: 0.903 PMID:15716499; null, homozygous diploid, competitive growth, YPD PMID:23103169; null, homozygous diploid, competitive growth, glycerol medium (YPG) PMID:23103169; 2 more
- ATP23: null, homozygous diploid, competitive growth, YPD, Relative fitness score: 0.956 PMID:15716499; null, homozygous diploid, competitive growth, YPD (16 h) PMID:16738548; null, competitive growth, minimal medium, Relative fitness score: 0.926 PMID:18622397; 3 more
- ATP25: null, homozygous diploid, competitive growth, YPD, Relative fitness score: 0.888 PMID:15716499; null, homozygous diploid, competitive growth, YPD PMID:23103169; null, homozygous diploid, competitive growth, glycerol medium (YPG) PMID:23103169; 3 more
- ATP4 (F1F0 ATP synthase subunit 4): null, homozygous diploid, competitive growth, YPD, Relative fitness score: 0.845 PMID:15716499; null, homozygous diploid, competitive growth, YPD (16 h) PMID:16738548; null, homozygous diploid, competitive growth, YPD PMID:23103169; 3 more
- ATP5: null, homozygous diploid, competitive growth, YPD, Relative fitness score: 0.82 PMID:15716499; null, homozygous diploid, competitive growth, YPD PMID:23103169; null, homozygous diploid, competitive growth, glycerol medium (YPG) PMID:23103169; 3 more
- ATP7: null, homozygous diploid, competitive growth, YPD, Relative fitness score: 0.855 PMID:15716499; null, homozygous diploid, competitive growth, YPD (16 h) PMID:16738548; null, homozygous diploid, competitive growth, YPD PMID:23103169; 3 more
- ATR1: null, competitive growth, minimal medium, Relative fitness score: 0.995 PMID:18622397
- ATS1: null, homozygous diploid, competitive growth, YPD, Relative fitness score: 0.91 PMID:15716499; null, homozygous diploid, competitive growth, YPD (16 h) PMID:16738548; null, competitive growth, minimal medium, Relative fitness score: 0.924 PMID:18622397; 3 more
- ATX1: null, homozygous diploid, competitive growth, glycerol medium (YPG) PMID:23103169
- AUA1: null, competitive growth, minimal medium, Relative fitness score: 0.961 PMID:18622397
- AVL9: null, competitive growth, minimal medium, Relative fitness score: 0.957 PMID:18622397; null, homozygous diploid, competitive growth, YPD PMID:23103169; null, homozygous diploid, competitive growth, rich medium (YPD) w/6% ethanol (ETH) PMID:23103169; 2 more
- AVO1: reduction of function, competitive growth, minimal medium, Relative fitness score: 0.734 PMID:18622397
- AVO2 (Avo2p): null, homozygous diploid, competitive growth, synthetic oak exudate medium (OAK) PMID:23103169
- AVT1: null, competitive growth, minimal medium, Relative fitness score: 0.992 PMID:18622397
- AVT2: null, homozygous diploid, competitive growth, synthetic complete medium (SC) PMID:23103169
- AVT3: null, competitive growth, minimal medium, Relative fitness score: 0.995 PMID:18622397
- AVT5: null, competitive growth, minimal medium, Relative fitness score: 0.914 PMID:18622397; null, homozygous diploid, competitive growth, YPD PMID:23103169; null, homozygous diploid, competitive growth, glycerol medium (YPG) PMID:23103169; 2 more
- AVT6 (aspartate/glutamate transporter): null, competitive growth, minimal medium, Relative fitness score: 0.974 PMID:18622397
- AXL2: null, competitive growth, minimal medium, Relative fitness score: 0.994 PMID:18622397
- AYR1: null, homozygous diploid, competitive growth, synthetic complete medium (SC) PMID:23103169
- AZF1: null, competitive growth, minimal medium, Relative fitness score: 0.97 PMID:18622397; overexpression, competitive growth, decreased abundance within the barFLEX overexpression collection arrayed after 20 generations of poo PMID:23050238; null, homozygous diploid, competitive growth, glycerol medium (YPG) PMID:23103169; 2 more
- AZR1: null, homozygous diploid, competitive growth, synthetic oak exudate medium (OAK) PMID:23103169
- BAG7: null, homozygous diploid, competitive growth, synthetic oak exudate medium (OAK) PMID:23103169
- BAP2: null, systematic mutation set, alkaline conditions (pH 8) PMID:12140549; null, systematic mutation set, synthetic medium (minimal +his/leu/ura medium) PMID:12140549; null, systematic mutation set, synthetic medium (synthetic complete - lys medium) PMID:12140549; 3 more
- BAR1: null, competitive growth, minimal medium, Relative fitness score: 0.966 PMID:18622397
- BAS1: null, homozygous diploid, competitive growth, YPD, Relative fitness score: 0.852 PMID:15716499; null, homozygous diploid, competitive growth, YPD (16 h) PMID:16738548; null, competitive growth, minimal medium, Relative fitness score: 0.878 PMID:18622397; 4 more
- BAT2: null, homozygous diploid, competitive growth, rich medium (YPD) w/6% ethanol (ETH) PMID:23103169
- BBC1: null, competitive growth, minimal medium, Relative fitness score: 0.992 PMID:18622397; null, homozygous diploid, competitive growth, glycerol medium (YPG) PMID:23103169; null, homozygous diploid, competitive growth, synthetic complete medium (SC) PMID:23103169
- BBP1: overexpression, competitive growth, decreased abundance within the barFLEX overexpression collection arrayed after 20 generations of poo PMID:23050238
- BCD1: reduction of function, competitive growth, minimal medium, Relative fitness score: 0.997 PMID:18622397
- BCH1: null, competitive growth, minimal medium, Relative fitness score: 0.999 PMID:18622397
- BCH2: null, competitive growth, minimal medium, Relative fitness score: 0.95 PMID:18622397; null, homozygous diploid, competitive growth, synthetic complete medium (SC) PMID:23103169
- BCK1: null, systematic mutation set, alkaline conditions (pH 8) PMID:12140549; null, homozygous diploid, competitive growth, YPD PMID:23103169; null, homozygous diploid, competitive growth, rich medium (YPD) w/6% ethanol (ETH) PMID:23103169; 2 more
- BCK2: null, systematic mutation set, alkaline conditions (pH 8) PMID:12140549; null, systematic mutation set, synthetic medium (synthetic complete - trp medium) PMID:12140549; null, competitive growth, minimal medium, Relative fitness score: 0.986 PMID:18622397; 4 more
- BCL1 (ribosomal protein chaperone BCL1): null, competitive growth, minimal medium, Relative fitness score: 0.989 PMID:18622397; null, homozygous diploid, competitive growth, synthetic complete medium (SC) PMID:23103169
- BCP1: reduction of function, competitive growth, minimal medium, Relative fitness score: 0.999 PMID:18622397
- BCS1: null, homozygous diploid, competitive growth, YPD, Relative fitness score: 0.914 PMID:15716499; null, competitive growth, minimal medium, Relative fitness score: 0.942 PMID:18622397; null, homozygous diploid, competitive growth, YPD PMID:23103169; 3 more
- BDF1: null, homozygous diploid, competitive growth, YPD PMID:23103169; null, homozygous diploid, competitive growth, glycerol medium (YPG) PMID:23103169; null, homozygous diploid, competitive growth, rich medium (YPD) w/6% ethanol (ETH) PMID:23103169; 2 more
- BDF2: null, competitive growth, minimal medium, Relative fitness score: 0.967 PMID:18622397; null, homozygous diploid, competitive growth, rich medium (YPD) w/6% ethanol (ETH) PMID:23103169; null, homozygous diploid, competitive growth, synthetic complete medium (SC) PMID:23103169
- BDH2: null, competitive growth, minimal medium, Relative fitness score: 0.974 PMID:18622397
- BEM1: null, homozygous diploid, competitive growth, YPD, Relative fitness score: 0.83 PMID:15716499; null, competitive growth, minimal medium, Relative fitness score: 0.932 PMID:18622397; null, homozygous diploid, competitive growth, YPD PMID:23103169; 4 more
- BEM2: null, homozygous diploid, competitive growth, YPD, Relative fitness score: 0.899 PMID:15716499; null, competitive growth, minimal medium, Relative fitness score: 0.81 PMID:18622397; null, homozygous diploid, competitive growth, YPD PMID:23103169; 4 more
- BEM3: null, competitive growth, minimal medium, Relative fitness score: 0.945 PMID:18622397; null, homozygous diploid, competitive growth, YPD PMID:23103169; null, homozygous diploid, competitive growth, glycerol medium (YPG) PMID:23103169; 2 more
- BEM4: null, homozygous diploid, competitive growth, YPD, Relative fitness score: 0.843 PMID:15716499; null, homozygous diploid, competitive growth, YPD (16 h) PMID:16738548; null, competitive growth, minimal medium, Relative fitness score: 0.852 PMID:18622397; 4 more
- BER1: null, competitive growth, minimal medium, Relative fitness score: 0.949 PMID:18622397; null, homozygous diploid, competitive growth, YPD PMID:23103169; null, homozygous diploid, competitive growth, glycerol medium (YPG) PMID:23103169; 3 more
- BET2 (Rab geranylgeranyltransferase BET2): reduction of function, competitive growth, minimal medium, Relative fitness score: 0.943 PMID:18622397
